# Neoplastic Syndromes, Hereditary

Organism: Homo sapiens
Source: Harmonizome dataset HuGE Navigator Gene-Phenotype Associations
Set type: phenotype
Association: gene-phenotype associations by automated GWAS curation
Measurement: genetic association by text-mining

Genes (35):
FANCB GSTT1 BRAF SDHD CHEK2 BMPR1A PTEN MSH2 SDHAF2 APC UIMC1 NF1 PMS2 TMEM127 BRCA2 ABRAXAS1 MAX SDHC GSTP1 MSH6 BARD1 BRCA1 SMAD4 CYLD VHL
CDH1 MUTYH SDHB GEN1 RET PALB2 GSTM1 CTCF STK11 MLH1
